Gene set: ActivinR -> SMAD2/3 Signaling
Species: Homo sapiens
Database: Enrichr library Elsevier Pathway Collection
Set type: genes taking part in a curated pathway
Resource: http://www.transgene.ru/disease-pathways/

Genes (23):
- INHA (inhibin subunit alpha)
- NODAL (nodal growth differentiation factor)
- ACVR2B (activin A receptor type 2B)
- SMAD6 (SMAD family member 6)
- MSTN (myostatin)
- ACVR2A (activin A receptor type 2A)
- SMAD4 (SMAD family member 4)
- ACVR1C (activin A receptor type 1C)
- INHBA (inhibin subunit beta A)
- SMAD3 (SMAD family member 3)
- SMURF1 (SMAD specific E3 ubiquitin protein ligase 1)
- GDF1 (growth differentiation factor 1)
- CRIPTO (cripto, EGF-CFC family member)
- INHBB (inhibin subunit beta B)
- ACVR1B (activin A receptor type 1B)
- SMURF2 (SMAD specific E3 ubiquitin protein ligase 2)
- INHBC (inhibin subunit beta C)
- GDF11 (growth differentiation factor 11)
- BMP7 (bone morphogenetic protein 7)
- SMAD7 (SMAD family member 7)
- BMP6 (bone morphogenetic protein 6)
- GDF5 (growth differentiation factor 5)
- SMAD2 (SMAD family member 2)
